# Liver

Organism: Homo sapiens
Source: miEAA, TransmiR Tissues precursor

microRNAs (1393):
hsa-mir-28 hsa-mir-34a hsa-mir-4425 hsa-mir-6770-2 hsa-mir-6827 hsa-mir-6777 hsa-mir-1914 hsa-mir-6823 hsa-mir-3925 hsa-mir-5187 hsa-mir-218-1 hsa-mir-1184-3 hsa-mir-3179-4 hsa-mir-4714 hsa-mir-649 hsa-mir-4754 hsa-mir-6829 hsa-mir-539 hsa-mir-940 hsa-mir-4463 hsa-mir-320b-2 hsa-mir-1537 hsa-mir-4500 hsa-mir-4799 hsa-mir-581
hsa-mir-149 hsa-mir-4472-2 hsa-mir-98 hsa-mir-145 hsa-mir-2355 hsa-mir-3180-4 hsa-mir-6070 hsa-mir-1185-1 hsa-mir-330 hsa-mir-6746 hsa-mir-548a-2 hsa-mir-7108 hsa-mir-7855 hsa-mir-186 hsa-mir-1245b hsa-mir-1227 hsa-mir-6861 hsa-mir-3158-1 hsa-mir-621 hsa-mir-1256 hsa-mir-3941 hsa-mir-548ac hsa-mir-124-2 hsa-mir-4503 hsa-mir-7705
hsa-mir-499b hsa-mir-7114 hsa-mir-3199-2 hsa-mir-1301 hsa-mir-1244-3 hsa-mir-5008 hsa-mir-372 hsa-mir-659 hsa-mir-762 hsa-mir-4478 hsa-mir-548s hsa-mir-4633 hsa-mir-3929 hsa-mir-4720 hsa-mir-1238 hsa-mir-582 hsa-mir-301a hsa-mir-8070 hsa-mir-451a hsa-mir-1184-2 hsa-mir-6077 hsa-mir-3944 hsa-mir-3179-1 hsa-mir-770 hsa-mir-5003
hsa-mir-4715 hsa-mir-139 hsa-mir-548j hsa-mir-6775 hsa-mir-3162 hsa-mir-6799 hsa-mir-544a hsa-mir-5583-2 hsa-mir-6504 hsa-mir-1910 hsa-mir-6868 hsa-mir-4685 hsa-mir-7976 hsa-mir-4266 hsa-mir-638 hsa-mir-1539 hsa-mir-545 hsa-mir-3649 hsa-mir-6082 hsa-mir-5189 hsa-mir-6795 hsa-mir-4648 hsa-mir-1225 hsa-mir-6769b hsa-mir-374b
hsa-mir-202 hsa-mir-4462 hsa-mir-4506 hsa-mir-1302-11 hsa-mir-7706 hsa-mir-3922 hsa-mir-4440 hsa-mir-548m hsa-mir-5708 hsa-mir-7845 hsa-mir-6886 hsa-mir-6803 hsa-mir-203a hsa-mir-548d-1 hsa-mir-23a hsa-mir-9986 hsa-mir-6075 hsa-mir-4684 hsa-mir-10397 hsa-mir-1303 hsa-mir-3609 hsa-mir-7977 hsa-mir-5192 hsa-mir-1244-1 hsa-mir-320a
hsa-let-7e hsa-mir-522 hsa-mir-584 hsa-mir-6870 hsa-mir-6894 hsa-mir-657 hsa-mir-548h-1 hsa-mir-144 hsa-mir-409 hsa-mir-3655 hsa-mir-4433b hsa-mir-548b hsa-mir-4724 hsa-mir-6874 hsa-mir-5590 hsa-mir-6825 hsa-mir-6855 hsa-mir-8485 hsa-mir-3194 hsa-mir-1276 hsa-mir-93 hsa-mir-181d hsa-mir-505 hsa-mir-10398 hsa-mir-3935
hsa-mir-4636 hsa-mir-3688-2 hsa-mir-6132 hsa-mir-941-4 hsa-mir-548ak hsa-mir-126 hsa-mir-3912 hsa-mir-4659b hsa-mir-3160-1 hsa-mir-138-1 hsa-mir-4488 hsa-mir-489 hsa-mir-6509 hsa-mir-6765 hsa-mir-6826 hsa-mir-4784 hsa-mir-4427 hsa-mir-369 hsa-mir-5691 hsa-mir-4708 hsa-mir-6791 hsa-mir-150 hsa-mir-466 hsa-mir-4520-2 hsa-mir-3610
hsa-mir-1296 hsa-mir-1273c hsa-mir-18a hsa-mir-4301 hsa-mir-6501 hsa-mir-4699 hsa-mir-6128 hsa-mir-3125 hsa-mir-1286 hsa-mir-1289-1 hsa-mir-593 hsa-mir-589 hsa-mir-7848 hsa-mir-132 hsa-mir-500a hsa-mir-24-2 hsa-mir-6743 hsa-mir-5571 hsa-mir-103a-2 hsa-mir-4519 hsa-mir-874 hsa-mir-6783 hsa-mir-4468 hsa-mir-641 hsa-mir-4274
hsa-mir-4765 hsa-mir-2115 hsa-mir-370 hsa-mir-761 hsa-mir-5698 hsa-mir-6754 hsa-mir-12132 hsa-mir-4681 hsa-let-7a-1 hsa-mir-12128 hsa-mir-4680 hsa-mir-5572 hsa-mir-6764 hsa-mir-7853 hsa-mir-7110 hsa-mir-12133 hsa-mir-4447 hsa-mir-5197 hsa-mir-4999 hsa-mir-548ay hsa-mir-3184 hsa-mir-185 hsa-mir-548t hsa-mir-6758 hsa-mir-1302-3
hsa-mir-3622a hsa-mir-613 hsa-mir-6860 hsa-mir-4761 hsa-mir-4457 hsa-mir-6503 hsa-mir-3671 hsa-mir-941-2 hsa-mir-4798 hsa-mir-6862-1 hsa-mir-4644 hsa-mir-5087 hsa-mir-6131 hsa-mir-532 hsa-mir-3606 hsa-mir-4477a hsa-mir-4271 hsa-mir-6785 hsa-mir-4526 hsa-mir-3667 hsa-mir-938 hsa-mir-5196 hsa-mir-30a hsa-mir-1178 hsa-mir-4521
hsa-mir-4762 hsa-mir-365a hsa-mir-8084 hsa-mir-6837 hsa-mir-4743 hsa-mir-6805 hsa-mir-4258 hsa-mir-6807 hsa-mir-4721 hsa-mir-12119 hsa-mir-4524b hsa-mir-6822 hsa-mir-6866 hsa-mir-6728 hsa-mir-4309 hsa-mir-4329 hsa-mir-942 hsa-mir-143 hsa-mir-5692c-2 hsa-mir-548aq hsa-mir-3156-3 hsa-mir-3179-3 hsa-mir-10400 hsa-mir-4421 hsa-mir-1250
hsa-mir-8058 hsa-mir-551b hsa-mir-3153 hsa-mir-4481 hsa-mir-6721 hsa-mir-630 hsa-mir-4742 hsa-mir-4663 hsa-mir-6511a-3 hsa-mir-29b-2 hsa-mir-6772 hsa-mir-6834 hsa-mir-4306 hsa-mir-3140 hsa-mir-6876 hsa-mir-1343 hsa-mir-3691 hsa-mir-604 hsa-mir-4768 hsa-mir-8066 hsa-mir-564 hsa-mir-4690 hsa-mir-365b hsa-mir-4438 hsa-mir-4296
hsa-mir-455 hsa-mir-3164 hsa-mir-600 hsa-mir-1184-1 hsa-mir-4666a hsa-mir-373 hsa-mir-6835 hsa-mir-8053 hsa-mir-7850 hsa-mir-9899 hsa-mir-12124 hsa-mir-6074 hsa-mir-3120 hsa-mir-1288 hsa-mir-5689 hsa-mir-6871 hsa-mir-3159 hsa-mir-29c hsa-mir-4800 hsa-mir-181a-2 hsa-mir-6124 hsa-mir-133b hsa-mir-4292 hsa-mir-4766 hsa-mir-301b
hsa-mir-200c hsa-mir-550a-1 hsa-mir-452 hsa-mir-11399 hsa-mir-422a hsa-mir-3972 hsa-mir-4448 hsa-mir-2277 hsa-mir-3942 hsa-mir-7161 hsa-mir-4261 hsa-mir-9900 hsa-mir-4467 hsa-mir-4706 hsa-mir-10392 hsa-mir-8089 hsa-mir-9902-1 hsa-mir-4527 hsa-mir-921 hsa-mir-627 hsa-mir-924 hsa-mir-3665 hsa-mir-559 hsa-mir-4285 hsa-mir-6872
hsa-mir-9-3 hsa-mir-643 hsa-mir-15b hsa-mir-181b-1 hsa-mir-5702 hsa-mir-548g hsa-mir-7150 hsa-mir-558 hsa-mir-5692b hsa-mir-5009 hsa-mir-6125 hsa-mir-4739 hsa-mir-548am hsa-mir-5188 hsa-mir-12121 hsa-mir-4255 hsa-mir-8074 hsa-mir-3921 hsa-mir-6853 hsa-mir-211 hsa-mir-3128 hsa-mir-1268a hsa-mir-5697 hsa-mir-4637 hsa-mir-3180-5
hsa-mir-12122 hsa-mir-3155b hsa-mir-6511b-2 hsa-mir-125a hsa-mir-6499 hsa-mir-7109 hsa-mir-7973-2 hsa-mir-1199 hsa-mir-6766 hsa-mir-6165 hsa-mir-550a-2 hsa-mir-6793 hsa-mir-6716 hsa-mir-664b hsa-mir-607 hsa-mir-1302-10 hsa-mir-10395 hsa-mir-4755 hsa-mir-4657 hsa-mir-1257 hsa-mir-640 hsa-mir-4774 hsa-mir-4668 hsa-mir-5687 hsa-mir-9-1
hsa-mir-6836 hsa-let-7a-2 hsa-mir-7704 hsa-mir-193b hsa-mir-1255b-2 hsa-mir-12113 hsa-mir-1203 hsa-mir-6761 hsa-mir-361 hsa-mir-147b hsa-mir-4308 hsa-mir-4442 hsa-mir-129-1 hsa-mir-1302-5 hsa-mir-6513 hsa-mir-12130 hsa-mir-193a hsa-mir-4736 hsa-mir-3166 hsa-mir-26b hsa-mir-1247 hsa-mir-4641 hsa-mir-29b-1 hsa-mir-4422 hsa-mir-4645
hsa-mir-4651 hsa-mir-101-1 hsa-mir-200b hsa-mir-1205 hsa-mir-8075 hsa-mir-623 hsa-mir-4528 hsa-mir-346 hsa-mir-378j hsa-mir-568 hsa-mir-8067 hsa-mir-3943 hsa-mir-5193 hsa-mir-6859-3 hsa-mir-6804 hsa-mir-25 hsa-mir-548l hsa-mir-3059 hsa-mir-4505 hsa-mir-6744 hsa-mir-148b hsa-mir-5680 hsa-mir-3618 hsa-mir-6749 hsa-mir-6843
hsa-mir-3156-1 hsa-mir-4748 hsa-mir-151a hsa-mir-601 hsa-mir-5787 hsa-mir-298 hsa-mir-6768 hsa-mir-6806 hsa-mir-6781 hsa-mir-7157 hsa-mir-3130-1 hsa-mir-4733 hsa-mir-5194 hsa-mir-4676 hsa-mir-3910-1 hsa-mir-3183 hsa-mir-637 hsa-mir-188 hsa-mir-3196 hsa-mir-3138 hsa-mir-92b hsa-mir-378i hsa-mir-3960 hsa-mir-597 hsa-mir-3122
hsa-mir-2117 hsa-mir-498 hsa-mir-7978 hsa-mir-22 hsa-mir-1180 hsa-mir-4268 hsa-mir-6511b-1 hsa-mir-8072 hsa-mir-578 hsa-mir-548e hsa-mir-7106 hsa-mir-4779 hsa-mir-3151 hsa-mir-941-3 hsa-mir-4479 hsa-mir-6832 hsa-mir-3134 hsa-mir-3158-2 hsa-mir-660 hsa-mir-7974 hsa-mir-4307 hsa-mir-642b hsa-mir-4434 hsa-mir-10393 hsa-mir-483
hsa-mir-1304 hsa-mir-3663 hsa-mir-548v hsa-mir-1252 hsa-mir-636 hsa-mir-4727 hsa-mir-4787 hsa-mir-3613 hsa-let-7g hsa-mir-4423 hsa-mir-6774 hsa-mir-27b hsa-mir-548aw hsa-mir-5093 hsa-mir-675 hsa-mir-8064 hsa-mir-6808 hsa-mir-6784 hsa-mir-3679 hsa-mir-6847 hsa-mir-6796 hsa-mir-5004 hsa-mir-3165 hsa-mir-4665 hsa-mir-128-1
hsa-mir-4686 hsa-mir-4698 hsa-mir-554 hsa-mir-6762 hsa-mir-3659 hsa-mir-4280 hsa-mir-3200 hsa-mir-3684 hsa-mir-6770-3 hsa-mir-4674 hsa-mir-6773 hsa-mir-338 hsa-mir-19b-1 hsa-mir-1243 hsa-mir-6816 hsa-mir-4480 hsa-mir-1287 hsa-mir-12136 hsa-let-7d hsa-mir-3064 hsa-mir-3142 hsa-mir-7-2 hsa-mir-4298 hsa-mir-152 hsa-mir-3124
hsa-mir-939 hsa-mir-3919 hsa-mir-548d-2 hsa-mir-1-1 hsa-mir-1284 hsa-mir-7844 hsa-mir-6072 hsa-mir-3139 hsa-mir-3681 hsa-mir-6790 hsa-mir-1228 hsa-mir-1471 hsa-mir-3938 hsa-mir-626 hsa-mir-9718 hsa-mir-1179 hsa-mir-1233-1 hsa-mir-4722 hsa-mir-4512 hsa-mir-876 hsa-mir-5088 hsa-mir-658 hsa-mir-6511a-4 hsa-mir-769 hsa-mir-12135
hsa-mir-32 hsa-mir-6740 hsa-mir-4797 hsa-mir-551a hsa-mir-12126 hsa-mir-3924 hsa-mir-1290 hsa-mir-4474 hsa-mir-3198-1 hsa-mir-5694 hsa-mir-137 hsa-mir-8078 hsa-mir-130b hsa-mir-9-2 hsa-mir-3692 hsa-mir-8059 hsa-mir-3654 hsa-mir-20a hsa-mir-190a hsa-mir-4673 hsa-mir-885 hsa-mir-3678 hsa-mir-199a-1 hsa-mir-575 hsa-mir-4696
hsa-mir-6884 hsa-mir-4796 hsa-mir-583 hsa-mir-4492 hsa-mir-30b hsa-mir-107 hsa-mir-521-1 hsa-mir-3682 hsa-mir-9851 hsa-mir-632 hsa-mir-3614 hsa-mir-3126 hsa-let-7i hsa-mir-655 hsa-mir-1302-9 hsa-mir-7973-1 hsa-mir-4451 hsa-mir-3119-1 hsa-mir-6718 hsa-mir-6869 hsa-mir-423 hsa-mir-1183 hsa-mir-23c hsa-mir-125b-1 hsa-mir-19a
hsa-mir-4466 hsa-mir-6840 hsa-mir-567 hsa-mir-6875 hsa-mir-3129 hsa-mir-106b hsa-mir-4656 hsa-mir-6068 hsa-mir-4436b-1 hsa-mir-555 hsa-mir-574 hsa-mir-33b hsa-mir-520e hsa-mir-4664 hsa-mir-6771 hsa-mir-4654 hsa-mir-4315-2 hsa-mir-3940 hsa-mir-215 hsa-mir-6867 hsa-mir-6739 hsa-mir-6737 hsa-mir-6812 hsa-mir-548f-3 hsa-mir-3150b
hsa-mir-6877 hsa-mir-216a hsa-mir-12129 hsa-mir-15a hsa-mir-3182 hsa-mir-4489 hsa-mir-4476 hsa-mir-4703 hsa-mir-4771-2 hsa-mir-3179-2 hsa-mir-3143 hsa-mir-548a-1 hsa-mir-4251 hsa-mir-4712 hsa-mir-3180-1 hsa-mir-624 hsa-mir-92a-1 hsa-mir-6893 hsa-mir-3157 hsa-mir-484 hsa-mir-195 hsa-mir-5585 hsa-mir-7113 hsa-mir-3658 hsa-mir-615
hsa-mir-3939 hsa-mir-12118 hsa-mir-548u hsa-mir-7153 hsa-mir-449a hsa-mir-611 hsa-mir-4485 hsa-mir-4749 hsa-mir-4783 hsa-mir-662 hsa-mir-6126 hsa-mir-6729 hsa-mir-602 hsa-mir-3621 hsa-mir-1224 hsa-mir-6780a hsa-mir-5684 hsa-mir-5700 hsa-mir-4638 hsa-mir-4435-2 hsa-mir-1302-2 hsa-mir-4782 hsa-mir-1233-2 hsa-mir-6133 hsa-mir-3620
hsa-mir-3192 hsa-mir-10a hsa-mir-4319 hsa-mir-1909 hsa-mir-4731 hsa-mir-124-3 hsa-mir-1249 hsa-mir-4511 hsa-mir-5685 hsa-mir-7162 hsa-mir-4516 hsa-mir-4747 hsa-mir-4794 hsa-mir-5704 hsa-mir-606 hsa-mir-208b hsa-mir-1976 hsa-mir-4659a hsa-mir-6788 hsa-mir-943 hsa-mir-3622b hsa-mir-6741 hsa-mir-492 hsa-mir-3115 hsa-mir-4646
hsa-mir-6742 hsa-mir-4312 hsa-mir-4713 hsa-mir-129-2 hsa-mir-10396a hsa-mir-4771-1 hsa-mir-6881 hsa-mir-3190 hsa-mir-4496 hsa-mir-526a-2 hsa-mir-4777 hsa-mir-3116-1 hsa-mir-6727 hsa-mir-9902-2 hsa-mir-187 hsa-mir-4313 hsa-mir-2278 hsa-mir-4740 hsa-mir-10394 hsa-mir-2682 hsa-mir-487b hsa-mir-141 hsa-mir-6730 hsa-mir-548ao hsa-mir-4473
hsa-mir-1226 hsa-mir-146a hsa-mir-4764 hsa-mir-3133 hsa-mir-4795 hsa-mir-3174 hsa-mir-516b-2 hsa-mir-4315-1 hsa-mir-4316 hsa-mir-1204 hsa-mir-3680-1 hsa-mir-4518 hsa-mir-4635 hsa-mir-501 hsa-mir-646 hsa-mir-7112 hsa-mir-5589 hsa-mir-3156-2 hsa-mir-618 hsa-mir-6731 hsa-mir-6778 hsa-mir-4734 hsa-mir-421 hsa-mir-6828 hsa-mir-3913-1
hsa-mir-3978 hsa-mir-5591 hsa-mir-644a hsa-mir-3926-1 hsa-mir-6502 hsa-mir-454 hsa-mir-4705 hsa-mir-6856 hsa-mir-941-1 hsa-mir-4710 hsa-mir-4658 hsa-mir-3652 hsa-mir-2467 hsa-mir-1229 hsa-mir-208a hsa-mir-6865 hsa-mir-663a hsa-mir-4293 hsa-mir-4444-2 hsa-mir-221 hsa-mir-1260b hsa-mir-7-3 hsa-mir-3185 hsa-mir-1323 hsa-mir-3677
hsa-mir-6802 hsa-mir-1281 hsa-mir-6814 hsa-mir-552 hsa-mir-3148 hsa-mir-4304 hsa-mir-592 hsa-mir-934 hsa-mir-2110 hsa-mir-634 hsa-mir-588 hsa-mir-556 hsa-mir-155 hsa-mir-548an hsa-mir-125b-2 hsa-mir-1185-2 hsa-mir-1236 hsa-mir-4262 hsa-mir-4640 hsa-mir-6763 hsa-mir-5706 hsa-mir-6745 hsa-mir-6848 hsa-mir-548z hsa-mir-375
hsa-mir-3928 hsa-mir-6852 hsa-mir-122 hsa-mir-6800 hsa-mir-3917 hsa-mir-765 hsa-mir-4536-1 hsa-mir-548a-3 hsa-mir-6089-2 hsa-mir-4772 hsa-mir-656 hsa-mir-3170 hsa-mir-486-1 hsa-mir-549a hsa-mir-4667 hsa-mir-2116 hsa-mir-4504 hsa-mir-3178 hsa-mir-4530 hsa-mir-3662 hsa-mir-4263 hsa-mir-1908 hsa-mir-3130-2 hsa-mir-362 hsa-mir-5696
hsa-mir-3169 hsa-mir-6831 hsa-mir-4803 hsa-mir-3150a hsa-mir-3529 hsa-mir-325 hsa-mir-16-1 hsa-mir-1-2 hsa-mir-3173 hsa-mir-6821 hsa-mir-6885 hsa-mir-219a-1 hsa-mir-3646 hsa-mir-548f-1 hsa-mir-6753 hsa-mir-1244-4 hsa-mir-7847 hsa-mir-6839 hsa-mir-3161 hsa-mir-4793 hsa-mir-6838 hsa-mir-548c hsa-mir-6819 hsa-mir-5091 hsa-mir-6873
hsa-mir-4751 hsa-mir-548y hsa-mir-3675 hsa-mir-3146 hsa-mir-1307 hsa-mir-4723 hsa-mir-548f-5 hsa-mir-148a hsa-mir-6880 hsa-mir-4729 hsa-mir-6809 hsa-mir-639 hsa-mir-4522 hsa-mir-3193 hsa-mir-3605 hsa-mir-760 hsa-mir-194-1 hsa-mir-4691 hsa-mir-3135a hsa-mir-619 hsa-mir-103a-1 hsa-mir-4428 hsa-mir-378d-2 hsa-mir-6733 hsa-mir-6748
hsa-mir-5688 hsa-mir-2052 hsa-mir-620 hsa-mir-711 hsa-mir-7151 hsa-mir-511 hsa-mir-3650 hsa-mir-3936 hsa-mir-3116-2 hsa-mir-4498 hsa-mir-1266 hsa-mir-4744 hsa-mir-153-2 hsa-mir-6815 hsa-mir-133a-2 hsa-mir-6751 hsa-mir-222 hsa-mir-383 hsa-mir-95 hsa-mir-6782 hsa-mir-944 hsa-mir-6849 hsa-mir-1255a hsa-mir-181b-2 hsa-mir-4661
hsa-mir-6789 hsa-mir-6851 hsa-mir-218-2 hsa-mir-3926-2 hsa-mir-5703 hsa-mir-7515 hsa-mir-548h-3 hsa-mir-100 hsa-mir-933 hsa-mir-1278 hsa-mir-10399 hsa-mir-4695 hsa-mir-101-2 hsa-mir-4441 hsa-mir-3145 hsa-mir-6516 hsa-mir-628 hsa-mir-5090 hsa-mir-6500 hsa-mir-744 hsa-mir-5000 hsa-mir-6510 hsa-mir-6859-4 hsa-mir-4802 hsa-mir-4435-1
hsa-mir-4499 hsa-mir-196a-1 hsa-mir-3131 hsa-mir-4540 hsa-mir-24-1 hsa-mir-4310 hsa-mir-4701 hsa-mir-3144 hsa-mir-6842 hsa-mir-203b hsa-mir-4677 hsa-mir-609 hsa-mir-6862-2 hsa-mir-6797 hsa-mir-378e hsa-mir-3180-2 hsa-mir-6081 hsa-mir-3916 hsa-mir-210 hsa-mir-4449 hsa-mir-877 hsa-mir-196b hsa-mir-544b hsa-mir-3132 hsa-mir-6887
hsa-mir-6073 hsa-mir-7854 hsa-mir-196a-2 hsa-mir-6076 hsa-mir-197 hsa-mir-3155a hsa-mir-2681 hsa-mir-664a hsa-mir-30c-1 hsa-mir-6738 hsa-mir-3973 hsa-mir-4475 hsa-mir-4254 hsa-mir-140 hsa-mir-4256 hsa-mir-6756 hsa-mir-4317 hsa-mir-4660 hsa-mir-4424 hsa-mir-4709 hsa-mir-1913 hsa-mir-922 hsa-mir-548ah hsa-mir-8087 hsa-mir-191
hsa-mir-6757 hsa-mir-491 hsa-mir-6069 hsa-mir-3163 hsa-mir-342 hsa-mir-339 hsa-mir-1277 hsa-mir-6769a hsa-let-7f-2 hsa-mir-766 hsa-mir-4433a hsa-mir-548bb hsa-mir-371a hsa-mir-625 hsa-mir-425 hsa-mir-4444-1 hsa-mir-5047 hsa-mir-6515 hsa-mir-30d hsa-mir-6859-1 hsa-mir-6889 hsa-mir-617 hsa-mir-759 hsa-mir-5587 hsa-mir-5588
hsa-mir-6817 hsa-mir-4533 hsa-mir-580 hsa-mir-4324 hsa-mir-6824 hsa-mir-6755 hsa-mir-497 hsa-mir-9903 hsa-mir-4257 hsa-mir-936 hsa-mir-374a hsa-mir-3945 hsa-mir-585 hsa-mir-4520-1 hsa-mir-26a-2 hsa-mir-889 hsa-mir-27a hsa-mir-4716 hsa-mir-212 hsa-mir-6129 hsa-mir-3680-2 hsa-mir-4726 hsa-mir-1253 hsa-mir-586 hsa-mir-3188
hsa-mir-873 hsa-mir-1470 hsa-mir-5695 hsa-mir-3175 hsa-mir-6890 hsa-mir-30e hsa-mir-6080 hsa-mir-6715b hsa-mir-4757 hsa-mir-6811 hsa-mir-4495 hsa-mir-562 hsa-mir-1271 hsa-mir-1469 hsa-mir-6715a hsa-mir-138-2 hsa-mir-5581 hsa-mir-4429 hsa-mir-4437 hsa-mir-6820 hsa-mir-6779 hsa-mir-6090 hsa-mir-548ag-2 hsa-mir-8085 hsa-mir-6760
hsa-mir-4287 hsa-mir-6720 hsa-mir-3121 hsa-mir-1267 hsa-mir-3616 hsa-mir-579 hsa-mir-4652 hsa-mir-412 hsa-mir-3908 hsa-mir-7155 hsa-mir-521-2 hsa-mir-6857 hsa-mir-3909 hsa-mir-6759 hsa-mir-541 hsa-mir-4531 hsa-mir-7703 hsa-mir-130a hsa-mir-1322 hsa-mir-6767 hsa-mir-6845 hsa-mir-410 hsa-mir-6891 hsa-mir-502 hsa-mir-1207
hsa-mir-4730 hsa-mir-17 hsa-mir-548h-2 hsa-mir-4453 hsa-mir-12127 hsa-mir-4323 hsa-mir-653 hsa-mir-181a-1 hsa-mir-4469 hsa-mir-12114 hsa-mir-3127 hsa-mir-1843 hsa-mir-9898 hsa-mir-1538 hsa-mir-1182 hsa-mir-4267 hsa-mir-4443 hsa-mir-8082 hsa-mir-3154 hsa-mir-4517 hsa-mir-935 hsa-mir-11401 hsa-mir-4769 hsa-mir-5006 hsa-mir-4767
hsa-mir-3085 hsa-mir-5682 hsa-mir-5583-1 hsa-mir-4259 hsa-mir-345 hsa-mir-8077 hsa-mir-7851 hsa-mir-6776 hsa-mir-4700 hsa-mir-517b hsa-mir-6882 hsa-mir-324 hsa-mir-3167 hsa-mir-4326 hsa-mir-4477b hsa-mir-4515 hsa-mir-4687 hsa-mir-378a hsa-mir-548h-5 hsa-mir-1208 hsa-mir-6883 hsa-mir-7107 hsa-mir-224 hsa-mir-499a hsa-mir-4470
hsa-mir-1234 hsa-mir-4688 hsa-mir-6844 hsa-mir-6512 hsa-mir-6878 hsa-mir-4785 hsa-mir-4655 hsa-mir-4756 hsa-mir-576 hsa-mir-6726 hsa-mir-1915 hsa-mir-4669 hsa-mir-5707 hsa-mir-6830 hsa-mir-3171 hsa-mir-648 hsa-mir-9901 hsa-mir-572 hsa-mir-6846 hsa-mir-3197 hsa-mir-1825 hsa-mir-10526 hsa-mir-2861 hsa-mir-1268b hsa-mir-1237
hsa-mir-5190 hsa-mir-3191 hsa-mir-548k hsa-mir-6895 hsa-mir-5001 hsa-mir-4786 hsa-mir-1206 hsa-mir-29a hsa-mir-6506 hsa-mir-548w hsa-mir-548o-2 hsa-mir-449b hsa-mir-3198-2 hsa-mir-4523 hsa-mir-4741 hsa-mir-194-2 hsa-mir-4513 hsa-mir-7843 hsa-mir-6505 hsa-mir-6798 hsa-mir-548n hsa-mir-6732 hsa-mir-4728 hsa-mir-5010 hsa-mir-548x-2
hsa-mir-4781 hsa-mir-718 hsa-mir-591 hsa-mir-6079 hsa-mir-4718 hsa-mir-296 hsa-mir-181c hsa-mir-1294 hsa-mir-3180-3 hsa-mir-6810 hsa-mir-3661 hsa-mir-645 hsa-mir-1292 hsa-mir-652 hsa-mir-449c hsa-mir-4653 hsa-mir-12115 hsa-mir-4707 hsa-mir-4745 hsa-mir-616 hsa-mir-4536-2 hsa-mir-6747 hsa-mir-6736 hsa-mir-6854 hsa-mir-6864
hsa-let-7f-1 hsa-mir-6511a-2 hsa-mir-486-2 hsa-mir-4300 hsa-mir-595 hsa-mir-6888 hsa-mir-1291 hsa-mir-548ar hsa-mir-184 hsa-mir-4322 hsa-mir-4452 hsa-mir-4318 hsa-mir-6818 hsa-mir-6770-1 hsa-mir-4483 hsa-mir-6801 hsa-mir-4508 hsa-mir-133a-1 hsa-mir-8055 hsa-mir-23b hsa-mir-6792 hsa-mir-5092 hsa-mir-153-1 hsa-mir-1306 hsa-mir-429
hsa-mir-6514 hsa-mir-135b hsa-mir-6508 hsa-mir-4671 hsa-mir-4639 hsa-mir-661 hsa-mir-3686 hsa-mir-6813 hsa-mir-4647 hsa-mir-7-1 hsa-mir-553 hsa-mir-3615 hsa-mir-6752 hsa-mir-6717 hsa-mir-6084 hsa-mir-2276 hsa-mir-31 hsa-mir-26a-1 hsa-mir-4683 hsa-mir-4732 hsa-mir-4534 hsa-mir-4775 hsa-mir-6735 hsa-mir-520d hsa-mir-676
hsa-mir-1245a hsa-mir-635 hsa-mir-4535 hsa-mir-642a hsa-mir-500b hsa-mir-6879 hsa-mir-3202-1 hsa-mir-6850 hsa-mir-6780b hsa-mir-146b hsa-mir-3913-2 hsa-mir-326 hsa-mir-4753 hsa-mir-1200 hsa-mir-3666 hsa-mir-122b hsa-mir-384 hsa-mir-3189 hsa-mir-6787 hsa-mir-199b hsa-mir-4458 hsa-mir-6858 hsa-mir-612 hsa-mir-21 hsa-mir-99b
hsa-mir-6529 hsa-mir-340 hsa-mir-1181 hsa-mir-4692 hsa-mir-671 hsa-mir-614 hsa-mir-8057 hsa-mir-4678 hsa-mir-4514 hsa-mir-4525 hsa-mir-4253 hsa-mir-550a-3 hsa-mir-4649 hsa-mir-33a hsa-mir-3177 hsa-mir-3195 hsa-mir-937 hsa-mir-504 hsa-mir-8063 hsa-mir-647 hsa-mir-10523 hsa-mir-941-5 hsa-mir-6089-1 hsa-mir-5089 hsa-mir-3651
hsa-mir-1293 hsa-mir-6892 hsa-mir-4750 hsa-mir-4725 hsa-mir-4471 hsa-mir-590 hsa-mir-3176 hsa-mir-548al hsa-mir-3975 hsa-mir-548at hsa-mir-4289 hsa-mir-6734 hsa-mir-2909 hsa-mir-4642 hsa-mir-3648-2 hsa-mir-548q hsa-mir-378h hsa-mir-4320 hsa-mir-587 hsa-mir-1248 hsa-mir-381 hsa-mir-561 hsa-mir-4260 hsa-mir-1285-1 hsa-mir-6719
hsa-mir-596 hsa-mir-200a hsa-mir-6750 hsa-mir-4672 hsa-mir-4804 hsa-mir-603 hsa-mir-4758 hsa-mir-192 hsa-mir-4450 hsa-mir-3181 hsa-mir-6833 hsa-mir-1302-4 hsa-mir-8086 hsa-mir-4295 hsa-mir-135a-1 hsa-mir-5582 hsa-mir-548au hsa-mir-335 hsa-mir-3136 hsa-mir-4524a hsa-mir-651 hsa-mir-8088 hsa-mir-1282 hsa-mir-7111 hsa-mir-3657
hsa-mir-3611 hsa-mir-608 hsa-mir-5094 hsa-mir-320e hsa-mir-4738 hsa-mir-6786 hsa-mir-5690 hsa-mir-548aa-2 hsa-mir-629 hsa-mir-4420 hsa-mir-6511a-1 hsa-mir-4497 hsa-mir-1468 hsa-mir-16-2 hsa-mir-10525 hsa-mir-5584 hsa-mir-6794 hsa-mir-3137
